# inflammatory bowel disease 25

Organism: Homo sapiens
Source: Rat Genome Database disease ontology annotations
Evidence codes: EXP inferred from experiment; IAGP association of genotype and phenotype

An inflammatory bowel disease characterized by autosomal recessive inheritance that has material basis in homozygous mutation in the IL10RB gene on chromosome 21q22.

Genes annotated directly (1):
- IL10RB (interleukin 10 receptor subunit beta): EXP from CTD; IAGP from OMIM; IAGP from ClinVar PMID:22549091; 1 more

Identifier: DOID:0110909
Synonyms: autosomal recessive inflammatory bowel disease 25; early onset autosomal recessive inflammatory bowel disease 25; IBD25
Parent terms: is a inflammatory bowel disease; is a autosomal recessive disease
